# spinal disease

Organism: Xenopus tropicalis
Source: Alliance of Genome Resources disease annotations
Further genes annotated only to more specific terms: 403
Evidence codes: IEA electronic annotation

A bone disease that is located in the spine.

Associated genes (14):
- akt1 (AKT serine/threonine kinase 1): marker via orthology, IEA based on AKT1 (Hsa)
- apoa4 (apolipoprotein A4): marker via orthology, IEA based on APOA4 (Hsa)
- bdnf (brain-derived neurotrophic factor): marker via orthology, IEA based on Bdnf (Rno)
- ctsl (cathepsin L): marker via orthology, IEA based on Ctsl (Rno)
- enpp1 (ectonucleotide pyrophosphatase/phosphodiesterase 1): implicated via orthology, IEA based on ENPP1 (Hsa)
- flnb (filamin B): implicated via orthology, IEA based on FLNB (Hsa)
- gc (group-specific component (vitamin D binding protein)): marker via orthology, IEA based on GC (Hsa)
- hif1a (hypoxia inducible factor 1 subunit alpha): implicated via orthology, IEA based on HIF1A (Hsa)
- htr2a (5-hydroxytryptamine (serotonin) receptor 2A, G protein-coupled): marker via orthology, IEA based on Htr2a (Rno)
- igf1 (insulin like growth factor 1): implicated via orthology, IEA based on Igf1 (Rno)
- kmt2d (lysine methyltransferase 2D): marker via orthology, IEA based on KMT2D (Hsa)
- penk (proenkephalin): marker via orthology, IEA based on Penk (Rno)
- tnf (tumor necrosis factor): marker via orthology, IEA based on Tnf (Rno)
- tsc1 (TSC complex subunit 1): implicated via orthology, IEA based on Tsc1 (Mmu)

Identifier: DOID:0060564
Synonyms: spinal diseases
Parent terms: is a bone disease
Child terms with annotated genes: spondylocostal dysostosis (7); atelosteogenesis (2); lethal congenital contracture syndrome (13); chronic recurrent multifocal osteomyelitis (3); autosomal recessive cerebral arteriopathy with subcortical infarcts and leukoencephalopathy 2 (2); vertebral hypersegmentation and orofacial anomalies (3); spondyloepimetaphyseal dysplasia (40); acromesomelic dysplasia, Maroteaux type (1); achondrogenesis type IA (1); X-linked spondyloepiphyseal dysplasia tarda (1); autosomal dominant osteopetrosis 2 (1); Klippel-Feil syndrome (4); KBG syndrome (1); spondylosis (2); high grade glioma (264); spondylitis (28); Spinal Curvatures (46); Spinal Osteophytosis (1); Ossification of Posterior Longitudinal Ligament (2); Spinal Osteochondrosis (2)
